GO term: testosterone dehydrogenase (NADP+) activity
Species: Mus musculus
Database: Gene Ontology annotations
Description: Catalysis of the reaction: NADP+ + testosterone = NADPH + H+ + androst-4-ene-3,17-dione.
Identifier: GO:0047045
Parent terms: is a 17-beta-hydroxysteroid dehydrogenase (NADP+) activity
Aspect: molecular function
Evidence codes: IBA biological aspect of ancestor; IDA direct assay; IEA electronic annotation; IMP mutant phenotype; ISO sequence orthology; ISS sequence or structural similarity

Genes annotated directly (6):
- Hsd17b6 (hydroxysteroid (17-beta) dehydrogenase 6): enables, IDA PMID:10537158
- Hsd17b12 (hydroxysteroid (17-beta) dehydrogenase 12): enables, IMP (part of androgen biosynthetic process) PMID:25961203; IEA
- Dhrs1 (dehydrogenase/reductase 1): enables, ISS; IEA
- Hsd17b1 (hydroxysteroid (17-beta) dehydrogenase 1): enables, IDA PMID:8612620; IDA PMID:9658408; IEA
- Srd5a2 (steroid 5 alpha-reductase 2): enables, ISS; IEA; ISO
- Hsd17b3 (hydroxysteroid (17-beta) dehydrogenase 3): enables, IMP (part of androgen biosynthetic process) PMID:32557858; IEA; ISS; IBA; 1 more

Genes annotated directly: enables, ISO (12):
- Akr1c13 (aldo-keto reductase family 1, member C13)
- Akr1b7 (aldo-keto reductase family 1, member B7)
- Akr1c14 (aldo-keto reductase family 1, member C14)
- Akr1c19 (aldo-keto reductase family 1, member C19)
- Akr1c18 (aldo-keto reductase family 1, member C18)
- Akr1b10 (aldo-keto reductase family 1, member B10)
- Akr1c21 (aldo-keto reductase family 1, member C21)
- Akr1c12 (aldo-keto reductase family 1, member C12)
- Akr1cl (aldo-keto reductase family 1, member C-like)
- Akr1c20 (aldo-keto reductase family 1, member C20)
- Akr1c6 (aldo-keto reductase family 1, member C6)
- Akr1b8 (aldo-keto reductase family 1, member B8)
